mir-4650
Homo sapiens, miEAA, miRBase Family precursor

microRNAs (2):
hsa-mir-4650-2, hsa-mir-4650-1
